PMC10011137-41588 2023 1314 MOESM4 ESM.xlsx-Supp Table 29-Supplementary Table 29 - Look Up Of UK Biobank WES Variants Within -500Kb Of Lung Function Sentinels
Homo sapiens, Enrichr library Rummagene signatures

Study: PMC10011137
Set type: gene sets mined from supplementary tables of open-access papers
Resource: https://rummagene.com/

Labelled up (53):
QPCTL, BAP1, MN1, NEK9, NKD2, ANO1, ST3GAL4, HGS, EXOSC6, ITIH1, AARS1, PIEZO1, PLA2G2D, DNAJA4, AGER, RBM33, LRP1, SMIM29, DMBT1, IGF2BP2, ADAMTSL4, ADAMTS1, PHF13, NRN1L, SHMT1,
TRPM7, RIF1, HMCN1, LCORL, ANKRD12, TRMT9B, TEKT1, HTRA1, TXLNA, IQCC, NCAPG, TMEM121, MICAL1, GATA5, PPIL6, STAB1, TGFB2, ADAMTS10, ABCA3, DNAH1, MEGF6, MSL1, OBSCN, TTYH1, ADAMTS17,
SCMH1, SLC5A3, SCUBE3
